GO term: calcium channel activity
Species: Arabidopsis thaliana
Database: Gene Ontology annotations
Description: Enables the energy-independent facilitated diffusion of a calcium ion through a transmembrane aqueous pore or channel.
Identifier: GO:0005262
Parent terms: is a monoatomic cation channel activity; is a calcium ion transmembrane transporter activity
Child terms with annotated genes: voltage-gated calcium channel activity (1); ligand-gated calcium channel activity (2)
Aspect: molecular function
Evidence codes: IBA biological aspect of ancestor; IDA direct assay; IEA electronic annotation; IGI genetic interaction; IMP mutant phenotype; ISS sequence or structural similarity; TAS traceable author statement

Genes annotated directly (18):
- CNGC9 (cyclic nucleotide gated channel 9): enables, IDA PMID:33404548; IBA
- AT1G09575 (calcium uniporter-like protein (DUF607)): enables, IDA PMID:28031475; IBA
- GLR1.4 (glutamate receptor 1.4): enables, IDA PMID:18625242
- GLR3.3 (glutamate receptor 3.3): enables, IMP PMID:18162597
- CNGC6 (cyclic nucleotide-gated channel 6): enables, IDA PMID:33404548; IBA
- CNGC5 (cyclic nucleotide gated channel 5): enables, IDA PMID:24019428; IDA PMID:33404548; IBA
- ACA1: enables, TAS PMID:9009223
- MCA1 (PLAC8 family protein): enables, IDA PMID:24475319; IBA; IEA
- AT5G66650 (calcium uniporter (DUF607)): enables, IDA PMID:31182842; IBA
- GLR1.1 (glutamate receptor 1.1): enables, IDA PMID:18625242
- DND1 (Cyclic nucleotide-regulated ion channel family protein): enables, IMP PMID:17384171; IDA PMID:27999084; IBA
- MCA2 (PLAC8 family protein): enables, IDA PMID:24475319; IBA; IEA
- AT1G11960 (ERD (early-responsive to dehydration stress) family protein): enables, IGI with SGD:S000003449, SGD:S000005235 PMID:32846426
- AT3G12030 (transmembrane/coiled-coil protein (Protein of unknown function DUF106, transmembrane)): enables, IEA; IBA
- GLR3.4 (glutamate receptor 3.4): enables, IMP PMID:18162597
- CNGC18 (cyclic nucleotide-gated channel 18): enables, IDA PMID:24380879; IBA
- TPC1 (two-pore channel 1): enables, IMP PMID:11577183
- AT5G06660 (transmembrane/coiled-coil protein (Protein of unknown function DUF106, transmembrane)): enables, IEA; IBA

Genes annotated directly: enables, IBA (27):
AT1G03070, AT1G57610, AT2G23790, AT4G02690, AT4G14730, AT4G15470, AT4G17580, AT4G36820, AT5G42610, AT5G47130, BI1, BIL4, CNBT1, CNGC1, CNGC10, CNGC11, CNGC12, CNGC13, CNGC14, CNGC15, CNGC16, CNGC17, CNGC19, CNGC3, CNGC4,
CNGC7, CNGC8

Genes annotated directly: enables, ISS (16):
GLR2.8 GLR2.9 GLR5 GLR2.6 GLR2.1 GLR2.3 ATGLR1.2 GLR3.6 GLR2 GLR2.2 GLR2.7 GLR2.4 GLR3.5 GLR1.3 GLUR2 GLR2.5
